# Prefoldin complex (PFDN)

Organism: Drosophila melanogaster
Source: FlyBase gene groups

Members (6):
- mgr (merry-go-round)
- Pfdn1 (Prefoldin 1)
- Pfdn2 (Prefoldin 2)
- Pfdn4 (Prefoldin 4)
- Pfdn5 (Prefoldin 5)
- Pfdn6 (Prefoldin 6)

Identifier: FBgg0001640
Parent terms: subgroup of Chaperones and co-chaperones (CHPN)
